Organism: Homo sapiens
Source: Harmonizome dataset GAD Gene-Disease Associations
Set type: disease
Association: gene-disease associations curated from genetic association studies
Measurement: genetic association by data aggregation from genome-wide association and other genetic association studies

Genes (143):
- ABCC1 (ATP binding cassette subfamily C member 1 (ABCC1 blood group))
- ACE (angiotensin I converting enzyme)
- ACOT7 (acyl-CoA thioesterase 7)
- ACSS1 (acyl-CoA synthetase short chain family member 1)
- ACYP2 (acylphosphatase 2)
- ADAMTSL5 (ADAMTS like 5)
- AKAP12 (A-kinase anchoring protein 12)
- ALDH1L1 (aldehyde dehydrogenase 1 family member L1)
- ALOX5 (arachidonate 5-lipoxygenase)
- AP3D1 (adaptor related protein complex 3 subunit delta 1)
- ARVCF (ARVCF delta catenin family member)
- ATL1 (atlastin GTPase 1)
- ATP10A (ATPase phospholipid transporting 10A (putative))
- BIN1 (bridging integrator 1)
- CAMTA1 (calmodulin binding transcription activator 1)
- CARD14 (caspase recruitment domain family member 14)
- CCDC86 (coiled-coil domain containing 86)
- CCT2 (chaperonin containing TCP1 subunit 2)
- CDH15 (cadherin 15)
- CDH4 (cadherin 4)
- CDYL2 (chromodomain Y like 2)
- CELSR1 (cadherin EGF LAG seven-pass G-type receptor 1)
- CHUK (component of inhibitor of nuclear factor kappa B kinase complex)
- CLEC16A (C-type lectin domain containing 16A)
- COL13A1 (collagen type XIII alpha 1 chain)
- COL23A1 (collagen type XXIII alpha 1 chain)
- COL4A1 (collagen type IV alpha 1 chain)
- COL6A3 (collagen type VI alpha 3 chain)
- COLEC11 (collectin subfamily member 11)
- COX5B (cytochrome c oxidase subunit 5B)
- CPLX2 (complexin 2)
- CST2 (cystatin SA)
- CTBP1 (C-terminal binding protein 1)
- CUL9 (cullin 9)
- CXCL12 (C-X-C motif chemokine ligand 12)
- DBH (dopamine beta-hydroxylase)
- DIDO1 (death inducer-obliterator 1)
- DIP2C (DIP2 acetate--CoA ligase C (putative))
- DNAJC6 (DnaJ heat shock protein family (Hsp40) member C6)
- DOCK1 (dedicator of cytokinesis 1)
- EIF2AK1 (eukaryotic translation initiation factor 2 alpha kinase 1)
- EMC8 (ER membrane protein complex subunit 8)
- ERGIC1 (endoplasmic reticulum-golgi intermediate compartment 1)
- F10 (coagulation factor X)
- FAM13A (family with sequence similarity 13 member A)
- FOXF1 (forkhead box F1)
- FUT7 (fucosyltransferase 7)
- GAS7 (growth arrest specific 7)
- GPR160 (G protein-coupled receptor 160)
- IL21R (interleukin 21 receptor)
- IRF5 (interferon regulatory factor 5)
- ITM2C (integral membrane protein 2C)
- ITPK1 (inositol-tetrakisphosphate 1-kinase)
- IVD (isovaleryl-CoA dehydrogenase)
- JPH3 (junctophilin 3)
- LAMA3 (laminin subunit alpha 3)
- LARGE2 (LARGE xylosyl- and glucuronyltransferase 2)
- LLGL2 (LLGL scribble cell polarity complex component 2)
- LRP5 (LDL receptor related protein 5)
- LRPAP1 (LDL receptor related protein associated protein 1)
- LTBP2 (latent transforming growth factor beta binding protein 2)
- LZTR1 (leucine zipper like post translational regulator 1)
- MAPKAP1 (MAPK associated protein 1)
- MARCHF10 (membrane associated ring-CH-type finger 10)
- MCC (MCC regulator of Wnt signaling pathway)
- MCCC2 (methylcrotonyl-CoA carboxylase subunit 2)
- MEF2D (myocyte enhancer factor 2D)
- MEGF11 (multiple EGF like domains 11)
- MON1B (MON1 vesicular trafficking associated B)
- MYH9 (myosin heavy chain 9)
- MYO7B (myosin VIIB)
- NADSYN1 (NAD synthetase 1)
- NCEH1 (neutral cholesterol ester hydrolase 1)
- NCOR2 (nuclear receptor corepressor 2)
- NDST1 (N-deacetylase and N-sulfotransferase 1)
- NUP210 (nucleoporin 210)
- NVL (nuclear VCP like)
- OGDHL (oxoglutarate dehydrogenase L)
- OSGIN1 (oxidative stress induced growth inhibitor 1)
- PACS2 (phosphofurin acidic cluster sorting protein 2)
- PANX2 (pannexin 2)
- PCSK2 (proprotein convertase subtilisin/kexin type 2)
- PECAM1 (platelet and endothelial cell adhesion molecule 1)
- PIGG (phosphatidylinositol glycan anchor biosynthesis class G (EMM blood group))
- PIGQ (phosphatidylinositol glycan anchor biosynthesis class Q)
- PITRM1 (pitrilysin metallopeptidase 1)
- PLA2G3 (phospholipase A2 group III)
- PML (PML nuclear body scaffold)
- PNLDC1 (PARN like ribonuclease domain containing exonuclease 1)
- POLR1D (RNA polymerase I and III subunit D)
- PPP1R12B (protein phosphatase 1 regulatory subunit 12B)
- PRKCQ (protein kinase C theta)
- PRKG1 (protein kinase cGMP-dependent 1)
- PSMA4 (proteasome 20S subunit alpha 4)
- PSMB4 (proteasome 20S subunit beta 4)
- PTPRN2 (protein tyrosine phosphatase receptor type N2)
- PXDN (peroxidasin)
- PYGB (glycogen phosphorylase B)
- RAB6C (RAB6C, member RAS oncogene family)
- RABGAP1L (RAB GTPase activating protein 1 like)
- RGS12 (regulator of G protein signaling 12)
- ROR2 (ROR family WNT receptor 2)
- RUVBL2 (RuvB like AAA ATPase 2)
- SBF1 (SET binding factor 1)
- SDK1 (sidekick cell adhesion molecule 1)
- SEMA3F (semaphorin 3F)
- SEPTIN9 (septin 9)
- SIX5 (SIX homeobox 5)
- SLC7A8 (solute carrier family 7 member 8)
- SLIT2 (slit guidance ligand 2)
- SORCS2 (sortilin related VPS10 domain containing receptor 2)
- SPTBN4 (spectrin beta, non-erythrocytic 4)
- SPTBN5 (spectrin beta, non-erythrocytic 5)
- SS18L1 (SS18L1 subunit of BAF chromatin remodeling complex)
- SUN1 (Sad1 and UNC84 domain containing 1)
- TAF4 (TATA-box binding protein associated factor 4)
- TAFA4 (TAFA chemokine like family member 4)
- TBCD (tubulin folding cofactor D)
- TBL3 (transducin beta like 3)
- TCF25 (TCF25 ribosome quality control complex subunit)
- TFF1 (trefoil factor 1)
- TMEM39A (transmembrane protein 39A)
- TOLLIP (toll interacting protein)
- TP73 (tumor protein p73)
- TRAPPC9 (trafficking protein particle complex subunit 9)
- TRDMT1 (tRNA aspartic acid methyltransferase 1)
- TSPAN9 (tetraspanin 9)
- UBE2R2 (ubiquitin conjugating enzyme E2 R2)
- UGGT2 (UDP-glucose glycoprotein glucosyltransferase 2)
- UHRF1 (ubiquitin like with PHD and ring finger domains 1)
- USP20 (ubiquitin specific peptidase 20)
- USP37 (ubiquitin specific peptidase 37)
- VIPR2 (vasoactive intestinal peptide receptor 2)
- VOPP1 (VOPP1 WW domain binding protein)
- WDR37 (WD repeat domain 37)
- WNK2 (WNK lysine deficient protein kinase 2)
- WNT3 (Wnt family member 3)
- ZC3H3 (zinc finger CCCH-type containing 3)
- ZFP30 (ZFP30 zinc finger protein)
- ZNF607 (zinc finger protein 607)
- ZNF618 (zinc finger protein 618)
- ZNF79 (zinc finger protein 79)
- ZSWIM2 (zinc finger SWIM-type containing 2)

Set: apoplexy; cerebral hemorrhage; cerebral hemorrhages; intracranial hemorrhages; stroke; subarachnoid hemorrhage
disease cluster belonging to disease group cardiovascular (Genetic Association Database)
